Organism: Homo sapiens
Source: Harmonizome dataset GeneRIF Biological Term Annotations
Set type: biological term
Association: gene-biological term associations from literature-supported statements describing functions of genes
Measurement: association by literature curation

Genes (26):
- APOE (apolipoprotein E)
- AR (androgen receptor)
- BCKDK (branched chain keto acid dehydrogenase kinase)
- EFNA5 (ephrin A5)
- EPHA4 (EPH receptor A4)
- EPHA5 (EPH receptor A5)
- ESR1 (estrogen receptor 1)
- ESR2 (estrogen receptor 2)
- GRN (granulin precursor)
- HGF (hepatocyte growth factor)
- KRAS (KRas proto-oncogene, GTPase)
- LDLR (low density lipoprotein receptor)
- NCOA2 (nuclear receptor coactivator 2)
- NR1I2 (nuclear receptor subfamily 1 group I member 2)
- NR3C1 (nuclear receptor subfamily 3 group C member 1)
- NR3C2 (nuclear receptor subfamily 3 group C member 2)
- NR4A2 (nuclear receptor subfamily 4 group A member 2)
- NR5A1 (nuclear receptor subfamily 5 group A member 1)
- PCSK9 (proprotein convertase subtilisin/kexin type 9)
- PPARG (peroxisome proliferator activated receptor gamma)
- RPH3A (rabphilin 3A)
- RXRA (retinoid X receptor alpha)
- SNCA (synuclein alpha)
- SRA1 (steroid receptor RNA activator 1)
- THRA (thyroid hormone receptor alpha)
- THRB (thyroid hormone receptor beta)

Gene list: lbd
